# Charcot-Marie-Tooth disease dominant intermediate G

Organism: Rattus norvegicus
Source: Alliance of Genome Resources disease annotations
Evidence codes: IEA electronic annotation

A Charcot-Marie-Tooth disease intermediate type that has material basis in heterozygous mutation in the NEFL gene on chromosome 8p21.

Associated genes (1):
- Nefl (neurofilament light chain): implicated via orthology, IEA based on NEFL (Hsa)

Identifier: DOID:0080294
Parent terms: is a Charcot-Marie-Tooth disease intermediate type; is a autosomal dominant disease
